# phosphatidylethanolamine acyl-chain remodeling

Organism: Caenorhabditis elegans
Source: Gene Ontology annotations
Aspect: biological process
Evidence codes: IBA biological aspect of ancestor

Remodeling the acyl chains of phosphatidylethanolamine, through sequential deacylation and re-acylation reactions, to generate phosphatidylethanolamine containing different types of fatty acid acyl chains.

Genes annotated directly (1):
- mboa-6 (Lysophospholipid acyltransferase 5): involved in, IBA

Identifier: GO:0036152
Synonyms: phosphatidylethanolamine acyl-chain remodelling
Parent terms: is a phosphatidylcholine metabolic process
